microRNA set: carnosine synthase activity (GO:0047730)
Species: Mus musculus
Database: miEAA, GO Annotations indirect mature

microRNAs (1):
mmu-miR-1896
